# attention deficit hyperactivity disorder

Organism: Homo sapiens
Source: Alliance of Genome Resources disease annotations
Evidence codes: IAGP association of genotype and phenotype; IDA direct assay; IEA electronic annotation; IEP expression pattern

A specific developmental disorder that is characterized by co-existence of attentional problems and hyperactivity, with each behavior occurring infrequently alone and symptoms starting before seven years of age.

Associated genes (66):
- ACP1 (acid phosphatase 1): implicated, IAGP PMID:12231445
- ADGRE1 (adhesion G protein-coupled receptor E1): implicated via orthology, IEA based on Cirl (Dme)
- ADGRE2 (adhesion G protein-coupled receptor E2): implicated via orthology, IEA based on Cirl (Dme)
- ADGRE3 (adhesion G protein-coupled receptor E3): implicated via orthology, IEA based on Cirl (Dme)
- ADGRE4P (adhesion G protein-coupled receptor E4, pseudogene): implicated via orthology, IEA based on Cirl (Dme)
- ADGRE5 (adhesion G protein-coupled receptor E5): implicated via orthology, IEA based on Cirl (Dme)
- ADGRL1 (adhesion G protein-coupled receptor L1): implicated via orthology, IEA based on Cirl (Dme)
- ADGRL2 (adhesion G protein-coupled receptor L2): implicated via orthology, IEA based on Cirl (Dme)
- ADGRL3 (adhesion G protein-coupled receptor L3): implicated via orthology, IEA based on Adgrl3 (Mmu), Cirl (Dme), adgrl3.1 (Dre)
- ADGRL4 (adhesion G protein-coupled receptor L4): implicated via orthology, IEA based on Cirl (Dme)
- ADRA2A (adrenoceptor alpha 2A): implicated, IAGP PMID:16178932; IAGP PMID:19150055
- AR (androgen receptor): implicated, IAGP PMID:10380986
- ATXN7 (ataxin 7): implicated via orthology, IEA based on Atxn7 (Mmu)
- BAIAP2 (BAR/IMD domain containing adaptor protein 2): implicated, IAGP PMID:24377651
- BDNF (brain derived neurotrophic factor): marker via orthology, IEA based on Bdnf (Rno)
- BORCS8-MEF2B (BORCS8-MEF2B readthrough): implicated via orthology, IEA based on Mef2 (Dme)
- BRINP1 (BMP/retinoic acid inducible neural specific 1): implicated via orthology, IEA based on Brinp1 (Mmu)
- CALY (calcyon neuron specific vesicular protein): implicated, IAGP PMID:16172615 | marker via orthology, IEA based on Caly (Rno)
- CDH2 (cadherin 2): implicated via orthology, IEA based on Cdh2 (Mmu) | implicated, IAGP
- CDK5R1 (cyclin dependent kinase 5 regulatory subunit 1): implicated via orthology, IEA based on Cdk5r1 (Mmu)
- CHRNB2 (cholinergic receptor nicotinic beta 2 subunit): implicated via orthology, IEA based on Chrnb2 (Mmu)
- COMT (catechol-O-methyltransferase): implicated, IDA PMID:27121430; IAGP PMID:19946713
- CRY1 (cryptochrome circadian regulator 1): implicated via orthology, IEA based on Cry1 (Mmu)
- CSNK1D (casein kinase 1 delta): implicated via orthology, IEA based on Csnk1d (Mmu)
- DBH (dopamine beta-hydroxylase): implicated, IAGP PMID:12707943
- DCDC2 (doublecortin domain containing 2): implicated, IAGP PMID:27501527
- DOCK3 (dedicator of cytokinesis 3): implicated, IAGP PMID:14569117
- DRD4 (dopamine receptor D4): marker, IEP PMID:21906006 | implicated, IAGP PMID:9118321; IAGP PMID:15389764; IAGP PMID:11431226; 6 more | marker via orthology, IEA based on Drd4 (Rno)
- DRD5 (dopamine receptor D5): implicated, IAGP PMID:11032390; IAGP PMID:14699430; IAGP
- FBXO25 (F-box protein 25): implicated via orthology, IEA based on CG11658 (Dme)
- FBXO32 (F-box protein 32): implicated via orthology, IEA based on CG11658 (Dme)
- FOXP2 (forkhead box P2): implicated, IAGP PMID:22504457
- GIT1 (GIT ArfGAP 1): implicated via orthology, IEA based on Git1 (Mmu) | implicated, IAGP PMID:21499268
- GNB5 (G protein subunit beta 5): implicated, IAGP
- GRIN2B (glutamate ionotropic receptor NMDA type subunit 2B): marker via orthology, IEA based on Grin2b (Rno)
- GRIN3A (glutamate ionotropic receptor NMDA type subunit 3A): marker via orthology, IEA based on Grin3a (Rno)
- GRM8 (glutamate metabotropic receptor 8): implicated, IAGP PMID:22138692
- HMGCR (3-hydroxy-3-methylglutaryl-CoA reductase): implicated, IAGP PMID:35642741
- HTR1B (5-hydroxytryptamine receptor 1B): implicated, IAGP PMID:12556913
- LGALS3 (galectin 3): marker via orthology, IEA based on Lgals3 (Rno)
- MEF2A (myocyte enhancer factor 2A): implicated via orthology, IEA based on Mef2 (Dme)
- MEF2B (myocyte enhancer factor 2B): implicated via orthology, IEA based on Mef2 (Dme)
- MEF2C (myocyte enhancer factor 2C): implicated via orthology, IEA based on Mef2 (Dme)
- MEF2D (myocyte enhancer factor 2D): implicated via orthology, IEA based on Mef2 (Dme)
- MIR96 (microRNA 96): implicated, IAGP PMID:23906647
- MMP9 (matrix metallopeptidase 9): marker, IEP PMID:24633733
- MTHFR (methylenetetrahydrofolate reductase): implicated, IAGP PMID:21897766
- NF1 (neurofibromin 1): implicated via orthology, IEA based on Nf1 (Dme)
- NR3C1 (nuclear receptor subfamily 3 group C member 1): marker via orthology, IEA based on Nr3c1 (Rno)
- NTRK2 (neurotrophic receptor tyrosine kinase 2): marker via orthology, IEA based on Ntrk2 (Rno)
- PER1 (period circadian regulator 1): implicated via orthology, IEA based on Per1 (Mmu), per1b (Dre)
- PTCHD1 (patched domain containing 1): implicated via orthology, IEA based on Ptchd1 (Mmu)
- SLC6A2 (solute carrier family 6 member 2): implicated via orthology, IEA based on DAT (Dme)
- SLC6A3 (solute carrier family 6 member 3): implicated via orthology, IEA based on DAT (Dme), Slc6a3 (Mmu) | implicated, IAGP PMID:12915833
- SLC6A4 (solute carrier family 6 member 4): implicated, IAGP PMID:27430630
- SNAP25 (synaptosome associated protein 25): implicated via orthology, IEA based on Snap25 (Mmu)
- TACR1 (tachykinin receptor 1): implicated via orthology, IEA based on Tacr1 (Mmu)
- THRB (thyroid hormone receptor beta): implicated via orthology, IEA based on Thrb (Mmu)
- THRSP (thyroid hormone responsive): implicated via orthology, IEA based on Thrsp (Mmu)
- TPH1 (tryptophan hydroxylase 1): implicated, IAGP PMID:16389593; IAGP PMID:20921119
- TPH2 (tryptophan hydroxylase 2): implicated, IAGP
- TRAPPC9 (trafficking protein particle complex subunit 9): implicated via orthology, IEA based on brun (Dme)
- UST (uronyl 2-sulfotransferase): implicated, IAGP PMID:35642741
- VEGFA (vascular endothelial growth factor A): marker via orthology, IEA based on Vegfa (Rno)
- VPS4A (vacuolar protein sorting 4 homolog A): implicated via orthology, IEA based on Vps4 (Dme)
- VPS4B (vacuolar protein sorting 4 homolog B): implicated via orthology, IEA based on Vps4 (Dme)

Shown not to apply (5):
- COMT : not implicated, IAGP PMID:24035255
- DRD4 : not implicated, IAGP PMID:10898895; IAGP PMID:11449395; IAGP PMID:15389764
- DRD5 : not implicated, IAGP PMID:15389755
- FOXP2 : not implicated, IAGP PMID:22504457
- MTHFR : not implicated, IAGP PMID:21819229

Identifier: DOID:1094
Synonyms: ADHD; attention deficit disorder; attention deficit disorders; attention deficit disorder with hyperactivity; attention deficit hyperactivity disorders; hyperactivity of childhood
Parent terms: is a Attention Deficit and Disruptive Behavior Disorders
